Phenotype: normal histone H3-K14 acetylation at centromere inner repeat during vegetative growth
Species: Schizosaccharomyces pombe
Database: PomBase single-locus phenotype annotations
Description: A cellular process phenotype observed in the vegetative growth phase of the life cycle in which acetylation of lysine at position 14 of histone H3 in centromere inner repeat regions is normal (i.e. indistinguishable from wild type).
Identifier: FYPO:0006817
Synonyms: normal histone H3-K14 acetylation at centromere imr during vegetative growth; normal histone H3-K14 acetylation at centromere inner repeat region during vegetative growth; normal histone H3K14 acetylation at centromere inner repeat during vegetative growth
Parent terms: is a normal histone H3-K14 acetylation during vegetative growth

Genes whose perturbation gives this phenotype (1):
- mlo3 (RNA-binding protein Mlo3): mlo3delta (deletion, Chromatin immunoprecipitation experiment) PMID:30652128
